GO term: positive regulation of sodium:proton antiporter activity
Species: Gallus gallus
Database: Gene Ontology annotations
Description: Any process that activates or increases the activity of a sodium:hydrogen antiporter, which catalyzes the reaction: Na+(out) + H+(in) = Na+(in) + H+(out).
Identifier: GO:0032417
Synonyms: positive regulation of sodium:hydrogen antiporter activity; up regulation of sodium:hydrogen antiporter activity; up-regulation of sodium:hydrogen antiporter activity; upregulation of sodium:hydrogen antiporter activity
Parent terms: is a positive regulation of sodium ion transmembrane transporter activity
Aspect: biological process
Evidence codes: IMP mutant phenotype; ISS sequence or structural similarity

Genes annotated directly (2):
- CHP1 (calcineurin like EF-hand protein 1): involved in, IMP PMID:17392381; ISS
- TESC (tescalcin): involved in, ISS
